coenzyme metabolic process (GO:0006732)
Caenorhabditis elegans, WormEnrichr library GO Biological Process GeneRIF Predicted zscore

Set type: genes predicted for the term from their co-expression with genes already linked to it

Genes (200):
aagr-4, AC3.5, acds-10, acox-1.4, acs-14, acs-5, act-5, adk-1, ads-1, adsl-1, adt-2, alh-3, alh-6, alp-1, ampd-1, anmt-2, apy-1, asg-2, atn-1, bas-1, bcat-1, bckd-1B, C05C8.7, C14H10.3, C18B2.5,
C23H3.2, C33D9.3, C38H2.2, catp-7, cept-1, cgr-1, clec-57, col-168, col-17, col-173, cox-15, cpr-5, cpz-2, csq-1, ctsa-3.1, cyn-1, daf-22, dap-3, dec-7, dhcr-24, dhs-28, dhs-3, dlat-1, dpy-13, dpy-20,
dpy-4, dpy-5, dpy-8, dpy-9, dsc-4, ech-5, eelo-2, elo-3, etfa-1, exc-15, F07A11.4, F09B12.3, F09E5.3, F16F9.4, F38B6.4, F53B3.6, F56F10.1, F58A6.1, far-8, fce-1, fkb-3, fmo-4, gas-1, gcst-1, glt-1,
gly-5, gly-8, got-1.2, grd-1, gsnl-1, gst-26, gst-27, gta-1, haf-4, haf-9, idhg-2, ifb-2, inx-15, inx-16, ipgm-1, itx-1, K02D10.1, K02E11.10, K05C4.2, K09E2.3, K09G1.1, lbp-6, lep-5, let-754, lev-11,
lon-3, mans-2, maph-1.1, mct-3, mlt-8, mppa-1, mrpl-22, mrpl-4, mrps-27, mrps-30, mua-6, mxl-3, nas-15, nas-37, nep-22, nfs-1, nhl-1, nhx-2, nhx-8, nhx-9, nrfl-1, nspg-13, oac-46, oatr-1, ola-1,
pcp-1, pcp-3, pgm-2, phb-1, pho-1, plc-2, pmp-2, pmp-4, pmp-5, prdx-3, ptc-3, ptr-11, ptr-14, ptr-18, R07E3.1, R119.3, ras-2, rol-6, rpl-17, rpl-19, rpl-24, rpl-3, rpl-6, rps-11, rps-14,
rps-18, rps-3, rps-3A, rps-4, rpsa-1, scav-1, slc-36.2, smd-1, smp-2, spig-11, spin-1, spl-1, sqt-1, sqt-2, srf-3, strt-10, T03D8.6, T06G6.6, T08B1.1, T16G12.1, taco-1, tag-297, tald-1, tba-4, tdo-2,
test-1, tpi-1, trak-1, tyr-6, ucr-2.2, ugt-17, unc-27, vha-11, vha-20, vha-6, W04E12.7, W10C8.5, xdh-1, Y116A8C.27, Y32F6A.4, Y43C5A.2, Y47D9A.1, Y54F10AM.8, zig-12, ZK1025.2, ZK1025.3, ZK1025.8, ZK1307.1, ZK1321.4, ZK809.8
